Organism: Homo sapiens
Source: Enrichr library Rare Diseases GeneRIF ARCHS4 Predictions
Set type: genes associated with a disease
Resource: https://www.ncbi.nlm.nih.gov/gene/about-generif

Genes (200):
ACSL1, ADA2, ADAM8, ADGRE2, ADORA2A, ADPRH, ALOX5, AMPD3, ANXA11, AP5B1, APOBR, AQP9, ARAP1, ARHGAP30, ARHGAP31, ARHGEF2, ARRB2, BCL3, C1QC, C3AR1, C5AR1, CCR1, CCR5, CCRL2, CD14,
CD163, CD274, CD4, CD40, CD53, CD68, CD86, CEBPB, CSF1R, CSK, CTSH, CTSS, CTSZ, CYBA, CYBB, CYTH1, CYTH4, DHX58, DRAM1, EFHD2, EHBP1L1, EHD1, ELF4, ELL, EMILIN2,
FCER1G, FCGRT, FERMT3, FGR, FMNL1, FMNL3, GBP2, GMIP, GNAI2, GPR132, GPR84, GPSM3, GRAMD1A, GRN, HCK, HCLS1, HELZ2, HK3, HLA-A, HLA-B, HLA-DRB1, HLA-E, ICAM1, IER3, IFI30,
IFNGR2, IL10RA, IL1RN, IL4R, IRAK2, IRF1, IRF5, IRF7, ITGAX, LAMP1, LAPTM5, LCP1, LCP2, LGALS9, LILRA6, LILRB1, LILRB2, LILRB3, LILRB4, LITAF, LRP10, LSP1, LYN, MAN2B1, MAP2K3,
MAPKAPK2, METRNL, MGAT1, MMP19, MOB3C, MSC, MVP, MX2, MYO1G, MYO9B, NADK, NCF1, NCF1B, NCF1C, NCF2, NCKAP1L, NFKB1, NFKB2, NFKBIE, NINJ1, NOD2, NPL, OAS2, OGFR, OSCAR,
PARP10, PARP12, PFKFB3, PIK3AP1, PIK3R5, PILRA, PIM3, PLAUR, PLEKHM2, PLEKHO1, PLEKHO2, PML, PPM1M, PPP1R18, PRKCD, PSAP, PTAFR, PTPN1, PTPN6, RAB35, RAB7B, RAPGEF1, RASSF5, RELB, RHOG,
RIN3, RNF19B, RPS6KA1, SBNO2, SECTM1, SH3BP1, SIGLEC1, SIGLEC9, SIRPA, SLAMF7, SLC15A3, SLC2A6, SLC43A2, SMAP2, SOCS3, SPHK1, SPI1, SQOR, SRC, STAT5A, STAT6, STK40, STX11, STXBP2, TAP1,
TCIRG1, TFEB, TGFB1, THEMIS2, TICAM1, TLN1, TLR2, TLR8, TMEM127, TNF, TNFAIP2, TNFRSF14, TNFRSF1B, TNIP1, TOM1, TRAF1, TRIM25, TYMP, TYROBP, UNC93B1, VASP, VAV1, WAS, ZC3H12A, ZNFX1

Gene set: Cutaneous sclerosis
